Gene list: Periodontitis
Species: Homo sapiens
Database: Enrichr library PhenGenI Association 2021
Set type: genes mapped to variants associated with a trait
Resource: https://www.ncbi.nlm.nih.gov/gap/phegeni

Genes (188):
ABCA1, ACADSB, ACTN1, ACTN2, ADGRE1, ARHGEF9, ARIH2P1, BAK1P2, BCORL1, BIRC5, C1QTNF7, C5AR1, CAMK4, CAMTA1, CCDC13, CCR12P, CDH13, CDH2, CDKL1, CLEC19A, CLIC5, CLLU1, CPEB2, CSMD1, DAB2IP,
DAOA-AS1, DEFA10P, DEFA9P, DKK1, DLG2, EIF3LP1, ERC2, ERGIC1, ETNK2, EXTL2P1, FAM135B, FAM180A, FAM47A, FBXO38, FDPSP9, FHOD3, FIZ1, FOXA1, GATA4, GDF15, GGTA2P, GLT6D1, GPN1, GPR141, GRID1,
GRIK1, GUSBP8, GVINP1, GVINP2, HAS2-AS1, HIGD1AP8, HLA-DOA, HMGB1P5, HMX3, HNRNPA1P58, HPVC1, HS6ST2, HSP90AA4P, HSP90AB2P, HSPE1P20, HYCC1, ICE2P2, IFI16, IGF2R, INAFM1, IQSEC1, ISCA1P6, ITGA8, JDP2, KCNJ16,
KCNK1, KCNQ5, KDM4B, LBP, LINC00208, LINC00693, LINC00907, LINC01165, LINC01220, LINC01262, LINC01276, LINC01446, LINC01933, LINC02393, LINC02870, LMO4, LNPK, LOC101927025, LOC101927661, LOC101928114, LOC101928134, LOC102723409, LOC102724761, LRP12, LRP1B,
LURAP1L, LUZP6, MAP3K21, MARK3P2, MBD2, MED6P1, MESTP4, MFSD1, MIR1302-7, MIR4472-1, MIR8052, MKNK2P1, MRPS36P3, NAMPTP1, NCR2, NDUFA5P5, NFIA, NKAIN2, NKAIN3, NLGN1, NPAP1, NPY, NRSN1, OSBPL10, OSBPL9P4,
OTOF, PALS2, PARP15, PGBD4P8, PGPEP1, PKP2, PLEKHG7, PRB2, PRDX1P1, PSMA8, PTPRT, RANP7, RBFOX1, RNA5SP156, RNA5SP198, ROBO2, ROCK1P1, RPL11P3, RPL18P7, RPL22P7, RPL23AP12, RPL23P9, RPL29P32, RPL31P44, RPL35AP15,
RPL35AP19, RPL35AP9, RPL36AP10, RPL7P45, RPL9P6, RPS17P2, RPS3AP21, RPS9P3, RPSAP64, RUNX2, SCN2A, SMURF2, SNRPN, SNTB1, SPIN4, SS18, ST20, ST20-AS1, ST20-MTHFS, SUMF1, TBC1D1, TBCAP1, TENM2, TGIF1, THSD4,
TIMP2, TM9SF2, TMC5, TRPS1, TTC6, TTLL11, UHRF2, UTP14A, WDR36, WDR73, ZNF521, ZNF524, ZNF579
